Organism: Homo sapiens
Source: Harmonizome dataset TargetScan Predicted Conserved microRNA Targets
Set type: microRNA
Association: target gene-microRNA associations predicted using conserved miRNA seed sequences
Measurement: association by computational motif search

Genes (239):
SEMA3F, HSP90B1, KCNH3, PRR14L, DDR1, B3GNT9, UBE2M, PKDCC, BMPR2, MYO7A, GSKIP, RALGPS1, CANX, ATG9A, MAZ, RNF44, ZFAND3, SEMA7A, ACTR1B, SZRD1, C1QTNF6, ZMAT2, PABPC1L2A, TMEM141, ZNF687,
ZKSCAN1, MXD4, BOD1, ADAMTS10, SPTBN4, CLEC2L, MAPK8IP2, ZNF710, PSD3, PABPC1L2B, HNF1A, CAMK2G, CC2D1A, ACIN1, NFIB, RAB43, AHDC1, JPH4, DEDD2, FBXL19, ISY1-RAB43, SLC37A4, WWC3, GDPD5, CAMKV,
ASIC4, NPTX1, PPP2R5D, ADGRA1, SIPA1L3, TMEM132E, GLIS1, RAB5B, AGPAT1, CTSB, ABL2, FOXO4, KCNS1, ADRA2B, CNIH2, MAP3K10, TSHZ2, SMARCD2, B4GALT2, CLDN19, EVI5L, ANKH, SHPK, CALM3, SHISAL1,
ETV5, STX1B, BRPF1, USP9X, NLGN2, MAN2A2, PCDH19, NCDN, TADA2B, UBTF, IGFBP4, SLC50A1, SLC6A6, SYNDIG1L, RTL5, SLC45A3, PPP1R9B, WDR33, TMEM132A, PLEKHO2, KLHDC3, R3HDM2, MEX3A, MARK2, RC3H1,
PPP2R3A, PPP1R1B, INO80, REEP2, PFN2, FXR2, MAP1A, VAMP2, SLC25A11, MBD6, GSPT1, GLYR1, IGF2, ISM2, LRP1, EML5, SHANK3, SMG5, CTDSP1, SLC25A1, AHI1, PAPOLB, TPSAB1, RAB15, ESRRA,
MAP1LC3A, SMARCD1, CNOT3, MFSD6, MAPK8IP3, POU2F2, ACVRL1, RAB27B, RORA, DLG4, KRTAP2-2, IGSF1, ZHX3, E2F7, SF3B3, VAPB, PSMD3, CDK3, MAFG, OTP, IL17RA, ZNF385A, ARID3A, TAL1, RUBCN,
FMOD, PRP4K, JADE2, NCKIPSD, ISL2, MTCP1, EDAR, AGAP2, TMEM229B, CC2D1B, OTUD5, CDRT4, PLEKHH3, RERE, KALRN, UBOX5, TTC9, FBXO41, LTK, TCEANC2, HMGB1, GIGYF1, SHISA5, NECTIN1, PPT2,
TNRC6B, CDK18, NETO1, TNPO1, SLC22A8, GGA1, PRRT2, ZSWIM5, GRIN1, SLC43A2, DEDD, REPIN1, FBXL18, RARA, JOSD1, VANGL2, ELL2, RAP2B, N4BP1, FAM163A, CPLX2, MARCHF9, ANKRD52, WDR82, MEF2D,
NSMF, TTC7A, KLHL21, HOXA11, C6orf89, PRSS53, WDTC1, ENG, ELN, ATXN7L3, GNL1, TSPAN9, CYLD, TBC1D24, NHSL3, TVP23C-CDRT4, RAVER1, TGIF2, IGSF9B, ARHGEF12, CEBPB, FEM1C, DNAJB2, BSN, SOCS3,
POU3F1, CHD5, NUFIP2, SEPTIN3, ONECUT2, TSTD2, ABHD2, BAZ2A, AGPAT5, TEAD1, NSD1, NDOR1, SOX12, CCDC97

Gene list: hsa-miR-1909
microRNA 1909. microRNAs (miRNAs) are short (20-24 nt) non-coding RNAs that are involved in post-transcriptional regulation of gene expression in multicellular organisms by affecting both the stability and translation of mRNAs. miRNAs are transcribed by RNA polymerase II as part of capped and polyadenylated primary transcripts (pri-miRNAs) that can be either protein-coding or non-coding. The primary transcript is cleaved by the Drosha ribonuclease III enzyme to produce an approximately 70-nt stem-loop precursor miRNA (pre-miRNA), which is further cleaved by the cytoplasmic Dicer ribonuclease to generate the mature miRNA and antisense miRNA star (miRNA*) products. The mature miRNA is incorporated into a RNA-induced silencing complex (RISC), which recognizes target mRNAs through imperfect base pairing with the miRNA and most commonly results in translational inhibition or destabilization of the target mRNA. The RefSeq represents the predicted microRNA stem-loop. [provided by RefSeq, Sep 2009] (NCBI Entrez Gene Database, 100302210)
Link: http://www.targetscan.org/cgi-bin/targetscan/vert_70/targetscan.cgi?mirg=hsa-miR-1909
